P4hb
Mus musculus, miEAA, NPInter mature

microRNAs (10):
mmu-miR-466f mmu-miR-466f-3p mmu-miR-466h-5p mmu-miR-467e-3p mmu-miR-467h mmu-miR-493-3p mmu-miR-544-3p mmu-miR-574-3p mmu-miR-599 mmu-miR-677-5p
